Organism: Homo sapiens
Source: Orphanet rare diseases and associated genes

Associated genes (4):
- IGF2 (insulin like growth factor 2): disease-causing germline mutation(s), PMID:26154720
- CDKN1C (cyclin dependent kinase inhibitor 1C): disease-causing germline mutation(s) (gain of function), PMID:24065356
- PLAG1 (PLAG1 zinc finger): disease-causing germline mutation(s), PMID:28796236
- HMGA2 (high mobility group AT-hook 2): disease-causing germline mutation(s), PMID:29655892

Disease: Silver-Russell syndrome due to a point mutation
Identifier: ORPHA:397590
Parent terms: is a Silver-Russell syndrome
